# pericentric heterochromatin formation (GO:0031508)

Organism: Mus musculus
Source: miEAA, GO Annotations indirect mature

microRNAs (12):
- mmu-miR-124-5p
- mmu-miR-136-5p
- mmu-miR-7a-5p
- mmu-miR-30e-5p
- mmu-miR-466q
- mmu-miR-181a-5p
- mmu-miR-495-3p
- mmu-miR-5126
- mmu-miR-1192
- mmu-miR-192-5p
- mmu-miR-541-5p
- mmu-miR-468-3p
